# MEF2A (myocyte enhancer factor 2A)

Organism: Homo sapiens
Source: TransmiR v3, literature

Activated microRNAs (7):
- hsa-mir-1-1: feedback loop; PMID 15951802
- hsa-mir-1-2: feedback loop; PMID 15951802
- hsa-mir-23a: PMID 26870816
- hsa-mir-24-2: PMID 26870816
- hsa-mir-27a: feedback loop; PMID 26870816
- hsa-mir-424: PMID 25336633
- hsa-mir-503: PMID 25336633

Regulated microRNAs, direction not stated (3):
- hsa-mir-410: PMID 23154418
- hsa-mir-433: PMID 23154418
- hsa-mir-92b: PMID 22899845
